glutaminase activity
Caenorhabditis elegans, Gene Ontology annotations

Catalysis of the reaction: L-glutamine + H2O = L-glutamate + NH4+.

Identifier: GO:0004359
Parent terms: is a hydrolase activity, acting on carbon-nitrogen (but not peptide) bonds, in linear amides
Aspect: molecular function
Evidence codes: IBA biological aspect of ancestor; IEA electronic annotation; ISS sequence or structural similarity

Genes annotated directly (6):
- glna-1 (glutaminase): enables, IEA; IBA
- glna-2 (Putative glutaminase 2;glutaminase): enables, IEA; IBA
- glna-3 (Putative glutaminase 3): enables, IEA; IBA
- pyr-1 (Glutamine-dependent carbamoyl-phosphate synthase): enables, IEA; ISS
- qns-1 (Glutamine-dependent NAD(+) synthetase;NAD/GMP synthase domain-containing protein): enables, IEA
- Y41D4A.6 (Amidase domain-containing protein;Glutamyl-tRNA(Gln) amidotransferase subunit A, mitochondrial): enables, IEA
